Organism: Xenopus tropicalis
Source: Alliance of Genome Resources disease annotations
Evidence codes: IEA electronic annotation

Associated genes (2):
- LOC116406461 (UDP-glucuronosyltransferase 1-1-like): implicated via orthology, IEA based on UGT1A1 (Hsa)
- ugt1a1 (UDP glucuronosyltransferase 1 family, polypeptide A1): implicated via orthology, IEA based on UGT1A1 (Hsa)

Disease: Gilbert syndrome
A bilirubin metabolic disorder that involves elevated levels of unconjugated bilirubin as bilirubin is not being conjugated as a result of reduced glucuronyltransferase activity.
Identifier: DOID:2739
Synonyms: Arias type hyperbilirubinemia; constitutional hyperbilirubinemia; constitutional liver dysfunction; Familial Nonhemolytic Jaundice; Gilbert's Disease; Gilbert's Syndrome
Parent terms: is a bilirubin metabolic disorder; is a Hereditary Hyperbilirubinemia
